Curated Gene Ontology annotations of one organism
Evidence codes: IDA direct assay

defense response to Gram-negative bacterium (biological process, GO:0050829)
- AP (Antimicrobial protein 1): involved in, IDA PMID:19219229
- Q5D710 (Scygonadin): involved in, IDA

defense response to Gram-positive bacterium (biological process, GO:0050830)
- AP: involved in, IDA PMID:19219229
- Q5D710: involved in, IDA

extracellular region (cellular component, GO:0005576)
- AP: located in, IDA PMID:19219229
- Q5D710: located in, IDA

arginine kinase activity (molecular function, GO:0004054)
- C9EIP1 (Arginine kinase Scy s 2): enables, IDA PMID:21432856

Organism: Scylla serrata
